regulation of cellular response to drug
Mus musculus, Gene Ontology annotations

Any process that modulates the frequency, rate or extent of cellular response to drug.

Identifier: GO:2001038
Parent terms: is a regulation of cellular process; is a regulation of response to drug
Regulates: regulates cellular response to xenobiotic stimulus
Child terms with annotated genes: positive regulation of cellular response to drug (1)
Aspect: biological process
Evidence codes: IEA electronic annotation; ISO sequence orthology

Genes annotated directly (2):
- Abcc1 (ATP-binding cassette, sub-family C member 1): involved in, ISO; IEA
- Pon3 (paraoxonase 3): involved in, IEA; ISO

Further genes annotated to more specific terms (1):
Sufu
